Organism: Homo sapiens
Source: Enrichr library GlyGen Glycosylated Proteins 2022
Set type: proteins carrying a glycan
Resource: https://www.glygen.org/

Genes (52):
ADORA1, ALCAM, ATP1B1, ATP1B3, ATRN, CADM4, CANT1, CD276, CD59, CD63, CEACAM1, CPD, CTSC, CTSD, DPP4, ENTPD2, F11R, FOLR1, GGH, GLB1, GLG1, GLMP, HLA-DRA, HSPG2, HYOU1,
IGSF8, INSR, ITGAL, ITGAV, LAMP1, LAMP2, LRP1, M6PR, MPZ, MPZL1, MUC1, MXRA5, NAGA, NUP210, PDIA2, PLXNB2, PODXL, PRCP, PSAP, SCARB2, SLC3A2, SLC44A2, SORT1, ST3GAL1, SYPL1,
TM9SF3, TSPAN3

Set: G23984SE
